Organism: Mus musculus
Source: miEAA, GO Annotations indirect mature

microRNAs (8):
- mmu-miR-3470b
- mmu-miR-3064-5p
- mmu-miR-425-5p
- mmu-miR-3113-5p
- mmu-miR-1896
- mmu-miR-3470a
- mmu-miR-3087-3p
- mmu-miR-3085-3p

microRNA set: AP-5 adaptor complex (GO:0044599)
